Organism: Homo sapiens
Source: miEAA, NPInter mature

microRNAs (9):
hsa-miR-182-3p, hsa-miR-23b-3p, hsa-miR-296-3p, hsa-miR-370-3p, hsa-miR-376c-3p, hsa-miR-505-3p, hsa-miR-615-3p, hsa-miR-6893-3p, hsa-miR-877-3p

microRNA set: CCT7
